microRNA set: positive regulation of transcription of nucleolar large rRNA by RNA polymerase I (GO:1901838)
Species: Mus musculus
Database: miEAA, GO Annotations indirect mature

microRNAs (58):
- mmu-miR-3102-3p
- mmu-miR-377-3p
- mmu-miR-302b-3p
- mmu-miR-24-3p
- mmu-miR-181c-5p
- mmu-miR-129-5p
- mmu-miR-804
- mmu-miR-3082-5p
- mmu-miR-466i-3p
- mmu-miR-686
- mmu-miR-466f-3p
- mmu-miR-497a-5p
- mmu-miR-3473c
- mmu-miR-16-5p
- mmu-miR-295-3p
- mmu-miR-294-3p
- mmu-miR-362-3p
- mmu-miR-15a-5p
- mmu-miR-15b-5p
- mmu-miR-1a-3p
- mmu-miR-3089-5p
- mmu-miR-668-3p
- mmu-miR-3087-3p
- mmu-miR-136-5p
- mmu-miR-329-3p
- mmu-miR-543-3p
- mmu-miR-1195
- mmu-miR-129-2-3p
- mmu-miR-195a-5p
- mmu-miR-188-5p
- mmu-miR-3058-5p
- mmu-miR-343
- mmu-miR-3060-3p
- mmu-miR-99b-5p
- mmu-miR-324-3p
- mmu-miR-302d-3p
- mmu-miR-1907
- mmu-miR-3073a-5p
- mmu-miR-129-1-3p
- mmu-miR-503-5p
- mmu-miR-5120
- mmu-miR-759
- mmu-miR-3470b
- mmu-miR-302a-3p
- mmu-miR-181b-5p
- mmu-miR-181d-5p
- mmu-miR-709
- mmu-miR-665-3p
- mmu-miR-124-3p
- mmu-miR-666-3p
- mmu-miR-291a-3p
- mmu-miR-883a-5p
- mmu-miR-370-3p
- mmu-miR-706
- mmu-miR-331-3p
- mmu-miR-206-3p
- mmu-miR-322-5p
- mmu-miR-181a-5p
